# abnormal plasmacytoid dendritic cell number

Organism: Mus musculus (genes given as human orthologs)
Source: Harmonizome dataset MPO Gene-Phenotype Associations
Set type: phenotype
Association: gene-phenotype associations from phenotyping studies of knockout mice
Measurement: association by various assays depending on phenotype

anomaly in the number of phagocytic dendritic cells that are morphologically similar to plasma cells, but do not express B lineage markers, and produce large amounts of alpha/beta interferons (IFN-/) in response to viral and bacterial stimuli (Mammalian Phenotype Ontology, MP_0008123)

Genes (11):
- BCL11A (BCL11 transcription factor A)
- BCL3 (BCL3 transcription coactivator)
- FLT3 (fms related receptor tyrosine kinase 3)
- FLT3LG (fms related receptor tyrosine kinase 3 ligand)
- GPR183 (G protein-coupled receptor 183)
- IKZF1 (IKAROS family zinc finger 1)
- IRF4 (interferon regulatory factor 4)
- NFKB2 (nuclear factor kappa B subunit 2)
- PTPRC (protein tyrosine phosphatase receptor type C)
- SPPL2A (signal peptide peptidase like 2A)
- STAT2 (signal transducer and activator of transcription 2)

Link: http://www.informatics.jax.org/searches/Phat.cgi?id=MP:0008123
